spastic ataxia 5
Rattus norvegicus, Rat Genome Database disease ontology annotations

A spastic ataxia that is characterized by early onset of cerebellar ataxia, spasticity, oculomotor apraxia, dystonia and myoclonic epilepsy, has material basis in homozygous mutation in the AFG3L2 gene on chromosome 18p11.

Identifier: DOID:0050944
Synonyms: early-onset spastic ataxia-myoclonic epilepsy-neuropathy syndrome; spastic ataxia 5, autosomal recessive; SPAX5
Parent terms: is a autosomal recessive disease; is a spastic ataxia
Evidence codes: ISO sequence orthology

Genes annotated directly (1):
- Afg3l2 (AFG3 like matrix AAA peptidase subunit 2): ISO from OMIM; ISO from ClinVar PMID:22022284
